# chorismate mutase activity

Organism: Candida dubliniensis CD36
Source: Gene Ontology annotations
Aspect: molecular function
Evidence codes: IEA electronic annotation

Catalysis of the reaction: chorismate = prephenate.

Genes annotated directly (1):
- PHA2 (prephenate dehydratase): enables, IEA

Identifier: GO:0004106
Parent terms: is a intramolecular transferase activity
